Cell type: Stem cell, Esophagus
Species: Homo sapiens
Database: CellMarker 2.0
Cell Ontology: CL:0000034
Papers: Neurotrophin receptor p75(NTR) characterizes human esophageal keratinocyte stem cells in vitro. Oncogene 2003 (PMID 12821936) | Primary small cell carcinoma of the esophagus: clinicopathological study of 44 cases. BMC cancer 2014 (PMID 24666414)
Tissue: Esophagus
Condition: normal

Marker genes (2):
- LGR5 (leucine rich repeat containing G protein-coupled receptor 5): experiment (PMID 24666414)
- P75: experiment (PMID 12821936)
